# pyrimidine nucleotide biosynthetic process

Organism: Schizosaccharomyces pombe
Source: Gene Ontology annotations
Aspect: biological process
Evidence codes: IBA biological aspect of ancestor; IEA electronic annotation

The chemical reactions and pathways resulting in the formation of a pyrimidine nucleotide, a compound consisting of nucleoside (a pyrimidine base linked to a deoxyribose or ribose sugar) esterified with a phosphate group at either the 3' or 5'-hydroxyl group of the sugar.

Genes annotated directly (4):
- ura5 (orotate phosphoribosyltransferase Ura5): involved in, IEA; IBA
- cts1 (CTP synthase Cts1): involved in, IEA
- ura6 (uridylate kinase): involved in, IEA
- ura2 (dihydroorotase Ura2): involved in, IBA

Further genes annotated to more specific terms (17):
dut1, ura1, ura3, uck2, urk1, dcd1, ndk1, SPOM_SPAC1B3.01C, suc22, tmp1, SPOM_SPCC965.14C, urg2, cdc22, ura4, yfh7, spd1, hal3

Identifier: GO:0006221
Synonyms: pyrimidine nucleotide anabolism; pyrimidine nucleotide biosynthesis; pyrimidine nucleotide formation; pyrimidine nucleotide synthesis
Parent terms: is a pyrimidine nucleotide metabolic process; is a nucleotide biosynthetic process; is a pyrimidine-containing compound biosynthetic process
Child terms with annotated genes: pyrimidine ribonucleotide biosynthetic process (14); pyrimidine deoxyribonucleotide biosynthetic process (7); pyrimidine nucleotide salvage (6)
